# dementia

Organism: Drosophila melanogaster
Source: Alliance of Genome Resources disease annotations
Further genes annotated only to more specific terms: 444
Evidence codes: IEA electronic annotation

A cognitive disorder resulting from a loss of brain function affecting memory, thinking, language, judgement and behavior.

Associated genes (23):
- LpR2 (Lipophorin receptor 2): implicated via orthology, IEA based on LRP8 (Hsa), VLDLR (Hsa)
- TBPH (TAR DNA-binding protein-43 homolog): marker via orthology, IEA based on TARDBP (Hsa)
- LpR1 (Lipophorin receptor 1): implicated via orthology, IEA based on LRP8 (Hsa), VLDLR (Hsa)
- Pvf1 (PDGF- and VEGF-related factor 1): marker via orthology, IEA based on PDGFB (Hsa)
- Hmgcr (HMG Coenzyme A reductase): implicated via orthology, IEA based on HMGCR (Hsa)
- cocoon (cocoon): marker via orthology, IEA based on TARDBP (Hsa)
- chico (chico): implicated via orthology, IEA based on IRS1 (Hsa)
- cpb (capping protein beta): marker via orthology, IEA based on Capzb (Rno)
- key (kenny): marker via orthology, IEA based on OPTN (Hsa)
- Egfr (Epidermal growth factor receptor): marker via orthology, IEA based on EGFR (Hsa)
- Nos (Nitric oxide synthase): implicated via orthology, IEA based on NOS2 (Hsa)
- vn (vein): implicated via orthology, IEA based on NRG1 (Hsa)
- caz (cabeza): implicated via orthology, IEA based on FUS (Hsa)
- Ace (Acetylcholine esterase): marker via orthology, IEA based on BCHE (Hsa)
- tau (tau): implicated via orthology, IEA based on MAPT (Hsa)
- CG8507 (uncharacterized protein): implicated via orthology, IEA based on LRPAP1 (Hsa)
- InR (Insulin-like receptor): marker via orthology, IEA based on INSR (Hsa) | implicated via orthology, IEA based on IGF1R (Hsa)
- C901 (C901): implicated via orthology, IEA based on NOTCH4 (Hsa)
- CHMP2B (Charged multivesicular body protein 2b): implicated via orthology, IEA based on CHMP2B (Hsa)
- Dop2R (Dopamine 2-like receptor): marker via orthology, IEA based on Drd2 (Rno)
- Hsp83 (Heat shock protein 83): marker via orthology, IEA based on HSP90AA1 (Hsa)
- E2f1 (E2F transcription factor 1): marker via orthology, IEA based on E2F1 (Hsa)
- TER94 (Transitional endoplasmic reticulum 94): implicated via orthology, IEA based on VCP (Hsa)

Identifier: DOID:1307
Synonyms: Amentia; amentias; dementias; familial dementia; familial dementias; senile paranoid dementia
Parent terms: is a cognitive disorder; is a Diseases of the Aged
Child terms with annotated genes: deafness-dystonia-optic neuronopathy syndrome (4); ITM2B-related cerebral amyloid angiopathy 2 (1); Huntington's disease-like 2 (1); amyotrophic lateral sclerosis-parkinsonism/dementia complex 1 (1); Kohlschutter-Tonz syndrome (7); Alzheimer's disease (358); Creutzfeldt-Jakob disease (20); Lewy body dementia (20); Huntington's disease (81); Gerstmann-Straussler-Scheinker syndrome (1); vascular dementia (27); Frontotemporal Lobar Degeneration (37)
